# protein disulfide isomerase activity (GO:0003756)

Organism: Caenorhabditis elegans
Source: WormEnrichr library GO Molecular Function AutoRIF
Set type: genes linked to the term through PubMed papers that mention both

Genes (13):
- asp-6 (Aspartic protease 6)
- C14E2.4 (Fe2OG dioxygenase domain-containing protein)
- chhy-1 (Chondroitin hydrolase)
- cyn-9 (Peptidyl-prolyl cis-trans isomerase 9)
- dpy-18 (Prolyl 4-hydroxylase subunit alpha-1)
- ero-1 (Endoplasmic oxidoreductin;Endoplasmic reticulum oxidoreductin-1)
- pdi-2 (Protein disulfide-isomerase 2)
- pdi-3 (Protein disulfide-isomerase)
- phy-2 (Prolyl 4-hydroxylase subunit alpha-2)
- phy-3 (Fe2OG dioxygenase domain-containing protein)
- phy-4 (Fe2OG dioxygenase domain-containing protein)
- sqt-3 (Collagen triple helix repeat protein;Cuticle collagen 1)
- Y17G9B.4 (Peptidyl-prolyl cis-trans isomerase)
